intermediate filament cytoskeleton
Danio rerio, Gene Ontology annotations

Cytoskeletal structure made from intermediate filaments, typically organized in the cytosol as an extended system that stretches from the nuclear envelope to the plasma membrane. Some intermediate filaments run parallel to the cell surface, while others traverse the cytosol; together they form an internal framework that helps support the shape and resilience of the cell.

Identifier: GO:0045111
Parent terms: is a cytoskeleton
Child terms with annotated genes: intermediate filament (36); neurofilament cytoskeleton (1); postsynaptic intermediate filament cytoskeleton (6)
Aspect: cellular component
Evidence codes: IEA electronic annotation; IMP mutant phenotype

Genes annotated directly (2):
- dst (dystonin): located in, IEA
- syne3 (spectrin repeat containing, nuclear envelope family member 3): located in, IMP PMID:21303928

Further genes annotated to more specific terms (36):
gfap, vimr1, krt8, krt1-19e, tchp, si:dkey-222f2.1, neff2, bfsp1, dspa, zgc:136930, nefla, eppk1, nefma, narf, bfsp2, krt15, vmac, krt18a.1, synm, plecb, inab, evpla, krt5, sack1ha, krt96,
nefmb, sync, krt4, desma, si:dkey-222n6.2, dspb, nes, krt18a.2, krt1-19d, inaa, sack1hb
